microRNA set: SGCG
Species: Homo sapiens
Database: miEAA, NPInter mature

microRNAs (5):
hsa-miR-3123, hsa-miR-485-3p, hsa-miR-1827, hsa-miR-4302, hsa-miR-4278
